# GOMF_DOUBLE_STRANDED_RNA_BINDING

Organism: Mus musculus
Source: MSigDB 2026.2.Mm, GO molecular function

double-stranded RNA binding

Members (80):
Oas2 Zfr Oas1a Ago2 Mrpl44 Ago1 Tubb4b Slc3a2 Oas3 Tarbp2 Aptx Hnrnpu Prkrip1 Sidt2 Eif4a1 Mbnl1 Stk19 Stau2 Ilf2 Tlr8 Msn Adar Yrdc Tlr3 Lsm14a
Dgcr8 Ddx60 Hmgb1 Dhx35 Vim Dicer1 Tlr7 Cltc Adad1 Dhx36 Nlrp6 Dhx58 Elavl1 Ilf3 Ago3 Rigi Oas1e Hspd1 Ddx21 Rftn1 Oas1h Sidt1 Oasl2 Stau1 Dhx30
Zfp346 Oas1c Oas1d Adarb2 Eif2ak2 Dhx15 Dhx9 Mtdh Myh4 Oasl1 Ddx1 Supv3l1 Strbp Rc3h1 Ifih1 Ago4 Actn1 Nlrp1b Nlrp1a Rc3h2 Adad2 Adarb1 Tuba1b Hsp90ab1 Oas1f
Zfr2 Dus2 Dhx33 Tfrc Prkra

Exact source: GO:0003725
